3'-5'-RNA exonuclease activity
Saccharomyces cerevisiae S288C, Gene Ontology annotations

Catalysis of the sequential cleavage of mononucleotides from a free 3' terminus of an RNA molecule.

Identifier: GO:0000175
Synonyms: 3'-5' exoribonuclease activity; 3'-5'-exoribonuclease activity
Parent terms: is a 3'-5' exonuclease activity; is a RNA exonuclease activity, producing 5'-phosphomonoesters
Child terms with annotated genes: poly(A)-specific ribonuclease activity (6); exoribonuclease II activity (2); poly(U)-specific exoribonuclease activity, producing 3' uridine cyclic phosphate ends (1)
Aspect: molecular function
Evidence codes: IBA biological aspect of ancestor; IDA direct assay; IEA electronic annotation; IGI genetic interaction; IMP mutant phenotype

Genes annotated directly (10):
- RNH70 (Rnh70p): enables, IMP PMID:10716935
- USB1 (phosphoric diester hydrolase): enables, IEA
- DIS3 (exosome catalytic subunit DIS3): enables, IDA PMID:17173052; IMP PMID:17173052; IDA PMID:17643380; IMP PMID:17643380; 2 more
- REX2 (Rex2p): enables, IMP PMID:10716935; IEA; IBA
- SSD1 (mRNA-binding translational repressor SSD1): enables, IBA
- RRP6 (exosome nuclease subunit RRP6): enables, IDA PMID:10611239; IEA; IBA
- DSS1 (exoribonuclease II): enables, IBA
- CCR4 (CCR4-NOT core exoribonuclease subunit CCR4): enables, IMP PMID:11239395; IDA PMID:11889048; IGI with POP2 PMID:11889048; IMP PMID:11889048
- REX3 (RNA exonuclease): enables, IMP PMID:10716935
- POP2 (CCR4-NOT core DEDD family RNase subunit POP2): enables, IDA PMID:11410650

Complexes and other annotated entities (2):
- Cytoplasmic exosome complex, DIS3 variant: enables, IDA PMID:17643380
- Nuclear/nucleolar exosome complex, DIS3-RRP6 variant: enables, IDA PMID:17643380

Further genes annotated to more specific terms (5):
PAN2, NGL2, NGL1, SUV3, NGL3
